Organism: Homo sapiens
Source: Harmonizome dataset Pathway Commons Protein-Protein Interactions
Set type: interacting protein
Association: protein-protein associations from low-throughput or high-throughput protein-protein interaction data
Measurement: association by data aggregation

Genes (130):
- ABHD10 (abhydrolase domain containing 10, depalmitoylase)
- ADAMTS1 (ADAM metallopeptidase with thrombospondin type 1 motif 1)
- AIFM1 (apoptosis inducing factor mitochondria associated 1)
- ALDOA (aldolase, fructose-bisphosphate A)
- ALYREF (Aly/REF export factor)
- ANXA2 (annexin A2)
- ANXA5 (annexin A5)
- APP (amyloid beta precursor protein)
- ARF6 (ARF GTPase 6)
- CALM1 (calmodulin 1)
- CALR (calreticulin)
- CCT5 (chaperonin containing TCP1 subunit 5)
- CFL1 (cofilin 1)
- CLU (clusterin)
- CMBL (carboxymethylenebutenolidase homolog)
- CPS1 (carbamoyl-phosphate synthase 1)
- CSNK2B (casein kinase 2 beta)
- CTNNB1 (catenin beta 1)
- CTSD (cathepsin D)
- EEF1B2 (eukaryotic translation elongation factor 1 beta 2)
- EIF2S2 (eukaryotic translation initiation factor 2 subunit beta)
- EIF4A1 (eukaryotic translation initiation factor 4A1)
- EIF6 (eukaryotic translation initiation factor 6)
- ELAVL1 (ELAV like RNA binding protein 1)
- ENO1 (enolase 1)
- ERO1A (endoplasmic reticulum oxidoreductase 1 alpha)
- ERP29 (endoplasmic reticulum protein 29)
- ESR1 (estrogen receptor 1)
- FKBP10 (FKBP prolyl isomerase 10)
- GANAB (glucosidase II alpha subunit)
- GLB1 (galactosidase beta 1)
- H2AX (H2A.X variant histone)
- H4C6 (H4 clustered histone 6)
- HEXA (hexosaminidase subunit alpha)
- HIBCH (3-hydroxyisobutyryl-CoA hydrolase)
- HLA-B (major histocompatibility complex, class I, B)
- HNF4A (hepatocyte nuclear factor 4 alpha)
- HNRNPA1 (heterogeneous nuclear ribonucleoprotein A1)
- HNRNPA2B1 (heterogeneous nuclear ribonucleoprotein A2/B1)
- HNRNPAB (heterogeneous nuclear ribonucleoprotein A/B)
- HNRNPC (heterogeneous nuclear ribonucleoprotein C)
- HNRNPD (heterogeneous nuclear ribonucleoprotein D)
- HNRNPDL (heterogeneous nuclear ribonucleoprotein D like)
- HNRNPH3 (heterogeneous nuclear ribonucleoprotein H3)
- HNRNPR (heterogeneous nuclear ribonucleoprotein R)
- HSD17B10 (hydroxysteroid 17-beta dehydrogenase 10)
- HSP90AA1 (heat shock protein 90 alpha family class A member 1)
- HSP90B1 (heat shock protein 90 beta family member 1)
- HSPA1B (heat shock protein family A (Hsp70) member 1B)
- HSPA1L (heat shock protein family A (Hsp70) member 1 like)
- HSPA9 (heat shock protein family A (Hsp70) member 9)
- HYOU1 (hypoxia up-regulated 1)
- IKBKE (inhibitor of nuclear factor kappa B kinase subunit epsilon)
- ILF2 (interleukin enhancer binding factor 2)
- LDHB (lactate dehydrogenase B)
- LGALS3BP (galectin 3 binding protein)
- LGMN (legumain)
- LMNA (lamin A/C)
- MATR3 (matrin 3)
- MED21 (mediator complex subunit 21)
- MSI2 (musashi RNA binding protein 2)
- MSN (moesin)
- NACA (nascent polypeptide associated complex subunit alpha)
- NACA2 (nascent polypeptide associated complex subunit alpha 2)
- NACA4P (NACA family member 4, pseudogene)
- NAXE (NAD(P)HX epimerase)
- NONO (non-POU domain containing octamer binding)
- NRF1 (nuclear respiratory factor 1)
- P3H1 (prolyl 3-hydroxylase 1)
- P4HA2 (prolyl 4-hydroxylase subunit alpha 2)
- P4HB (prolyl 4-hydroxylase subunit beta)
- PABPC1 (poly(A) binding protein cytoplasmic 1)
- PAK2 (p21 (RAC1) activated kinase 2)
- PARP1 (poly(ADP-ribose) polymerase 1)
- PCBP2 (poly(rC) binding protein 2)
- PDCD4 (programmed cell death 4)
- PDCD6 (programmed cell death 6)
- PDIA4 (protein disulfide isomerase family A member 4)
- PDIA6 (protein disulfide isomerase family A member 6)
- PDRG1 (p53 and DNA damage regulated 1)
- PEF1 (penta-EF-hand domain containing 1)
- PGK1 (phosphoglycerate kinase 1)
- PINX1 (PIN2 (TERF1) interacting telomerase inhibitor 1)
- PKM (pyruvate kinase M1/2)
- PLOD1 (procollagen-lysine,2-oxoglutarate 5-dioxygenase 1)
- POFUT1 (protein O-fucosyltransferase 1)
- POLR2B (RNA polymerase II subunit B)
- PPIA (peptidylprolyl isomerase A)
- PPP2R1A (protein phosphatase 2 scaffold subunit Aalpha)
- PRDX3 (peroxiredoxin 3)
- PRDX4 (peroxiredoxin 4)
- PRDX6 (peroxiredoxin 6)
- PRKCSH (PRKCSH beta subunit of glucosidase II)
- PSMB3 (proteasome 20S subunit beta 3)
- PSMB4 (proteasome 20S subunit beta 4)
- PTGES2 (prostaglandin E synthase 2)
- RAB11B (RAB11B, member RAS oncogene family)
- RMDN1 (regulator of microtubule dynamics 1)
- RPL11 (ribosomal protein L11)
- RPL29 (ribosomal protein L29)
- RPLP2 (ribosomal protein lateral stalk subunit P2)
- RPN2 (ribophorin II)
- RPS10 (ribosomal protein S10)
- RWDD4 (RWD domain containing 4)
- S100A4 (S100 calcium binding protein A4)
- SLC25A6 (solute carrier family 25 member 6)
- SOD2 (superoxide dismutase 2)
- SSBP1 (single stranded DNA binding protein 1)
- SUMF2 (sulfatase modifying factor 2)
- SYNCRIP (synaptotagmin binding cytoplasmic RNA interacting protein)
- TAF1 (TATA-box binding protein associated factor 1)
- TAGLN2 (transgelin 2)
- TKT (transketolase)
- TOR1A (torsin family 1 member A)
- TOR1B (torsin family 1 member B)
- TRAF6 (TNF receptor associated factor 6)
- TRAP1 (TNF receptor associated protein 1)
- TXNDC12 (thioredoxin domain containing 12)
- TXNDC5 (thioredoxin domain containing 5)
- UBC (ubiquitin C)
- USP17L2 (ubiquitin specific peptidase 17 like family member 2)
- USP17L28 (ubiquitin specific peptidase 17 like family member 28)
- USP17L7 (ubiquitin specific peptidase 17 like family member 7)
- VAT1 (vesicle amine transport 1)
- VHL (von Hippel-Lindau tumor suppressor)
- VPS35 (VPS35 retromer complex component)
- YWHAB (tyrosine 3-monooxygenase/tryptophan 5-monooxygenase activation protein beta)
- YWHAE (tyrosine 3-monooxygenase/tryptophan 5-monooxygenase activation protein epsilon)
- YWHAZ (tyrosine 3-monooxygenase/tryptophan 5-monooxygenase activation protein zeta)
- ZDHHC17 (zDHHC palmitoyltransferase 17)

Set: BTF3
basic transcription factor 3. This gene encodes the basic transcription factor 3. This protein forms a stable complex with RNA polymerase IIB and is required for transcriptional initiation. Alternative splicing results in multiple transcript variants encoding different isoforms. This gene has multiple pseudogenes. [provided by RefSeq, Jul 2008] (NCBI Entrez Gene Database, 689)
Link: http://www.ncbi.nlm.nih.gov/gene/689
